Organism: Homo sapiens
Source: Probes & Drugs

Targets (16):
- GRIA1 (glutamate ionotropic receptor AMPA type subunit 1): biochemical pActivity 5.0
- GRIA2 (glutamate ionotropic receptor AMPA type subunit 2): biochemical pActivity 5.0
- GRIA3 (glutamate ionotropic receptor AMPA type subunit 3): biochemical pActivity 5.0
- GRIA4 (glutamate ionotropic receptor AMPA type subunit 4): biochemical pActivity 5.0
- GRIK1 (glutamate ionotropic receptor kainate type subunit 1): biochemical pActivity 5.28
- GRIK2 (glutamate ionotropic receptor kainate type subunit 2): biochemical pActivity 5.28
- GRIK3 (glutamate ionotropic receptor kainate type subunit 3): biochemical pActivity 5.28
- GRIK4 (glutamate ionotropic receptor kainate type subunit 4): biochemical pActivity 5.28
- GRIK5 (glutamate ionotropic receptor kainate type subunit 5): biochemical pActivity 5.28
- GRIN1 (glutamate ionotropic receptor NMDA type subunit 1): biochemical pActivity 6.09
- GRIN2A (glutamate ionotropic receptor NMDA type subunit 2A): biochemical pActivity 6.09
- GRIN2B (glutamate ionotropic receptor NMDA type subunit 2B): biochemical pActivity 6.09
- GRIN2C (glutamate ionotropic receptor NMDA type subunit 2C): biochemical pActivity 6.09
- GRIN2D (glutamate ionotropic receptor NMDA type subunit 2D): biochemical pActivity 6.09
- GRIN3A (glutamate ionotropic receptor NMDA type subunit 3A): biochemical pActivity 6.09
- GRIN3B (glutamate ionotropic receptor NMDA type subunit 3B): biochemical pActivity 6.09

Compound: PD074287
